microRNA set: anaphase-promoting complex binding (GO:0010997)
Species: Mus musculus
Database: miEAA, GO Annotations indirect mature

microRNAs (39):
- mmu-miR-214-3p
- mmu-miR-494-3p
- mmu-miR-466f-5p
- mmu-miR-148a-3p
- mmu-miR-17-5p
- mmu-miR-696
- mmu-miR-21a-5p
- mmu-miR-541-5p
- mmu-miR-466m-5p
- mmu-miR-23a-5p
- mmu-miR-466h-5p
- mmu-miR-687
- mmu-miR-568
- mmu-miR-410-3p
- mmu-miR-217-5p
- mmu-miR-152-3p
- mmu-miR-19a-3p
- mmu-miR-205-5p
- mmu-miR-466j
- mmu-miR-365-3p
- mmu-miR-20a-5p
- mmu-miR-9-5p
- mmu-miR-144-3p
- mmu-miR-26b-5p
- mmu-miR-486a-5p
- mmu-miR-19b-3p
- mmu-miR-466q
- mmu-miR-216a-5p
- mmu-miR-335-3p
- mmu-miR-369-3p
- mmu-miR-669m-5p
- mmu-miR-374b-5p
- mmu-miR-301a-3p
- mmu-miR-344e-3p
- mmu-miR-26a-5p
- mmu-miR-18a-5p
- mmu-miR-499-5p
- mmu-miR-344d-3p
- mmu-miR-3473a
